GO term: regulation of meristem development
Species: Arabidopsis thaliana
Database: Gene Ontology annotations
Description: Any process that modulates the frequency, rate or extent of meristem development, the biological process whose specific outcome is the progression of the meristem over time, from its formation to the mature structure.
Identifier: GO:0048509
Parent terms: is a regulation of developmental process
Regulates: regulates meristem development
Child terms with annotated genes: regulation of timing of meristematic phase transition (45); regulation of shoot apical meristem development (10)
Aspect: biological process
Evidence codes: IEA electronic annotation; IMP mutant phenotype

Genes annotated directly (10):
- AT2G18740 (Small nuclear ribonucleoprotein family protein): acts upstream of or within, IMP PMID:29988152
- ATHM3 (Thioredoxin superfamily protein): involved in, IMP PMID:19218459
- FTA (farnesyltransferase A): acts upstream of or within, IMP PMID:15128936
- HK2 (histidine kinase 2): involved in, IMP PMID:20110319; IEA
- HK3 (histidine kinase 3): involved in, IMP PMID:20110319; IEA
- HPY2 (RING/U-box superfamily protein): acts upstream of or within, IMP PMID:19666737
- MIF1 (mini zinc finger 1): acts upstream of or within, IMP PMID:21455630
- MIF3 (mini zinc finger): acts upstream of or within, IMP PMID:21455630
- SE (C2H2 zinc-finger protein SERRATE (SE)): acts upstream of or within, IMP PMID:16222298
- WOL (CHASE domain containing histidine kinase protein): involved in, IMP PMID:20110319; IEA

Further genes annotated to more specific terms (55):
A/N-InvC, AFO, AGL19, AGL24, AGO10, AT1G02740, AT1G35560, AT1G72390, AT2G22370, AT3G24870, AT3G24880, AT5G14530, AT5G20740, AT5G65000, BLH3, BNQ2, BNQ3, CDF1, CHR11, CLPP4, CTR1, DDF1, ddf2, ERF110, FLD,
FLR1, FRI, FVE, GAS41, GOA, HB-1, HB16, HB51, HDA05, HDA6, HUA2, LUG, LUH, NF-YA1, NF-YA4, NUC, PAO5, PRE1, PRE5, PRP39, RGD3, RID3, SAR1, SPL10, SPL11,
SPL2, TAF14, YAB3, YAB5, ZFP5
